# Porphyrin biosynthesis

Organism: Homo sapiens
Source: Human Protein Atlas

Genes (7):
CPOX, ALAD, UROD, PPOX, HMBS, UROS, FECH
